Regulator: ID2 (inhibitor of DNA binding 2)
Species: Homo sapiens
Database: RegNetwork

Targets (29):
ADD1 CDK2 ELK1 ELK3 ELK4 HES1 ID2 IFI16 LRIF1 MSC MYF5 MYF6 MYOD1 MYOG NEDD9 PAX2 PAX5 PAX8 PPP1CA RB1 RBL1 RBL2 RBM48 SNAI1 TCF12
TCF3 TCF4 TERT UNC119
